Curated Gene Ontology annotations of one organism
Evidence codes: ISS sequence or structural similarity

adenine phosphoribosyltransferase activity (molecular function, GO:0003999)
- APRT (Adenine phosphoribosyltransferase): enables, ISS

Organism: Stochomys longicaudatus
